# CAAX-box protein processing

Organism: Aspergillus nidulans FGSC A4
Source: Gene Ontology annotations
Aspect: biological process
Evidence codes: IBA biological aspect of ancestor; IEA electronic annotation

The second process in a series of specific posttranslational modifications to the CAAX box region of CAAX box proteins, in which the last three amino acids of the protein (AAX) are removed by proteolysis.

Genes annotated directly (2):
- ANIA_06528 (CAAX prenyl protease): involved in, IBA; IEA
- ANIA_11231 (zinc metalloprotease): involved in, IBA; IEA

Identifier: GO:0071586
Parent terms: is a protein processing; part of CAAX-box protein maturation
